Disease: intestinal cancer
Species: Caenorhabditis elegans
Database: Alliance of Genome Resources disease annotations
Description: A gastrointestinal system cancer that is located in the intestine.
Identifier: DOID:10155
Synonyms: intestinal cancers; intestines cancer; malignant intestinal tumors; malignant neoplasm of intestine
Parent terms: is a gastrointestinal system cancer; is a Intestinal Neoplasms
Child terms with annotated genes: small intestine cancer (11); large intestine cancer (384)
Further genes annotated only to more specific terms: 377
Evidence codes: IEA electronic annotation

Associated genes (23):
- lin-12 (lin-12/Notch intracellular domain): implicated via orthology, IEA based on N (Dme)
- emc-1 (ER membrane protein complex subunit 1;WD_REPEATS_REGION domain-containing protein): implicated via orthology, IEA based on EMC1 (Dme)
- src-1 (Tyrosine protein-kinase src-1): implicated via orthology, IEA based on Src64B (Dme)
- emc-3 (ER membrane protein complex subunit 3): implicated via orthology, IEA based on EMC3 (Dme)
- F10D7.5 (NHR domain-containing protein;RING-type E3 ubiquitin transferase): implicated via orthology, IEA based on neur (Dme)
- src-2 (Tyrosine protein-kinase src-2): implicated via orthology, IEA based on Src42A (Dme)
- let-23 (Receptor tyrosine-protein kinase let-23;receptor protein-tyrosine kinase): implicated via orthology, IEA based on Egfr (Dme)
- daf-18 (Phosphatidylinositol 3,4,5-trisphosphate 3-phosphatase and dual-specificity protein phosphatase daf-18): implicated via orthology, IEA based on Pten (Dme)
- sma-2 (Dwarfin sma-2;MH2 domain-containing protein): implicated via orthology, IEA based on Mad (Dme)
- pat-3 (Integrin beta pat-3): implicated via orthology, IEA based on mys (Dme)
- C05D9.3 (Integrin beta epidermal growth factor-like domain-containing protein;putative integrin beta-like protein C05D9.3): implicated via orthology, IEA based on mys (Dme)
- sox-3 (Transcription factor sox-3): implicated via orthology, IEA based on Sox21a (Dme)
- mpc-2 (putative mitochondrial pyruvate carrier 2): implicated via orthology, IEA based on Mpc2a (Dme)
- rab-11.2 (Ras-related protein Rab-25): implicated via orthology, IEA based on Rab11 (Dme)
- let-60 (Ras protein let-60): implicated via orthology, IEA based on Ras85D (Dme)
- yap-1 (Yes-associated protein homolog 1): implicated via orthology, IEA based on yki (Dme)
- mpc-1 (putative mitochondrial pyruvate carrier 1): implicated via orthology, IEA based on Mpc1 (Dme)
- glp-1 (glp-1/Notch intracellular domain): implicated via orthology, IEA based on N (Dme)
- rab-11.1 (Ras-related protein rab-11.1): implicated via orthology, IEA based on Rab11 (Dme)
- apr-1 (Adenomatous polyposis coli protein;Adenomatous polyposis coli protein-related protein 1): implicated via orthology, IEA based on Apc (Dme), Apc2 (Dme)
- sma-3 (Dwarfin sma-3): implicated via orthology, IEA based on Mad (Dme)
- sma-4 (Dwarfin sma-4;MH2 domain-containing protein): implicated via orthology, IEA based on Med (Dme)
- mre-11 (Double-strand break repair protein mre-11): implicated via orthology, IEA based on MRE11 (Sce)
